GO term: lymphocyte activation
Species: Bos taurus
Database: Gene Ontology annotations
Description: A change in morphology and behavior of a lymphocyte resulting from exposure to a specific antigen, mitogen, cytokine, chemokine, cellular ligand, or soluble factor.
Identifier: GO:0046649
Parent terms: is a leukocyte activation
Child terms with annotated genes: establishment of lymphocyte polarity (2); immunological synapse formation (4); lymphocyte activation involved in immune response (75); lymphocyte differentiation (102); natural killer cell activation (48); T cell activation (143); B cell activation (97); lymphocyte proliferation (21)
Aspect: biological process
Evidence codes: IBA biological aspect of ancestor; IEA electronic annotation

Genes annotated directly (3):
- CD86 (CD86 molecule): involved in, IEA
- LAX1 (lymphocyte transmembrane adaptor 1): involved in, IBA
- SLAMF1 (signaling lymphocytic activation molecule family member 1): involved in, IEA

Further genes annotated to more specific terms (214):
A0A3Q1LPD3, ADA, ADAM17, ADGRG3, AIRE, ANXA1, ASCL2, ATF2, BAG6, BANK1, BATF, BCL6, BTK, C3, CD180, CD19, CD244, CD276, CD28, CD3D, CD3E, CD3G, CD4, CD40, CD40LG,
CD44, CD6, CD70, CD74, CD79A, CD80, CD81, CD8A, CDH26, CEBPG, CHD7, CLEC4A, CORO1A, CTPS1, CTSV, CUL4A, CXADR, CXCR5, DCAF1, DCAF12, DLL1, DOCK10, ELF4, EMP2, EOMES,
EPHB2, EXOSC3, F2RL1, FADD, FCRL5, FKBP1A, FKBP1B, FLT3, FNIP1, FOXP3, FYN, GJA1, GLI3, GPHR, GPR183, GPS2, GRB2, HELLS, HMCN2, HMGB1, HSH2D, HSPD1, ICAM3, ICOS, IFN-TAU,
IFN-tau-c1, IFNAA, IFNAB, IFNAC, IFNAD, IFNAG, IFNAH, IFNB1, IFNB2, IFNB3, IFNE, IFNK, IFNT2, IFNT3, IFNW1, IKZF1, IKZF3, IL10, IL12A, IL12B, IL21, IL2RG, IL4, IL6, INFAF,
IRF2BP2, IRF4, IRF8, ITGAL, ITK, KIT, KLRF1, KLRK1, KMT2A, LAT2, LCK, LEP, LEPR, LFNG, LOC101905453, LOC112443864, LOC112445660, LOC112447878, LOC132345931, LOC504295, LOC522128, LOC523244, LOC523509, LOC617565, LOC618947,
LOC781948, LOC783912, LOC784525, LY6D, LY9, LYL1, MEF2C, MFNG, MR1, MS4A1, MSN, MTOR, MYB, NBN, NFIL3, NFKBIZ, NKG7, NLRC3, NOC4L, NOTCH2, P07348, PBX1, PDCD5, PDP2, PECAM1,
PHB1, PHB2, PHF14, PIK3CD, PLCG2, PLXNA1, POU2AF1, PRDX1, PRF1, PRKCB, PRR7, PTCRA, PTK2B, PTPRC, RABL3, RAG1, RAG2, RASGRP1, RELB, RHOA, RHOH, RIPK3, RNF168, RNF8, RSAD2,
SCRIB, SEMA4A, SEMA6D, SHH, SLAMF6, SLAMF7, SLAMF9, SLC25A5, SLC39A7, SMAD3, SMC2, SMC4, SPIB, ST3GAL1, STAT3, STAT5A, STAT5B, STOML2, STX11, STXBP2, TBK1, TBX21, TGFB1, THEMIS, TMEM98,
TMIGD2, TNFSF18, TNFSF8, TOP2B, TRAF2, TRAF3IP2, TREM2, TYROBP, VAMP8, VAV1, YY1, ZAP70, ZBTB46, ZFP36L2
